Organism: Schizosaccharomyces pombe
Source: PomBase single-locus phenotype annotations

Genes whose perturbation gives this phenotype (1):
- bbl1 (phosphatidate cytidylyltransferase): bbl1-9 (amino_acid_mutation, Not assayed or wild type, microscopy) PMID:25318672

Phenotype: enlarged lipid droplets surrounded by endoplasmic reticulum
A physical cellular phenotype observed in the vegetative growth phase of the life cycle in which lipid droplets are larger than normal, and are surrounded by endoplasmic reticulum. Fewer droplets than normal may be present.
Identifier: FYPO:0007764
Synonyms: enlarged lipid droplets surrounded by endoplasmic reticulum during vegetative growth; enlarged lipid droplets surrounded by ER; large lipid droplets surrounded by endoplasmic reticulum
Parent terms: is a abnormal lipid droplet morphology
